Gene set: MP:0008223 absent hippocampal commissure
Species: Mus musculus
Database: Enrichr library MGI Mammalian Phenotype 2017
Set type: genes associated with a phenotype

Genes (11):
Dcc, Arhgap35, Arx, Bhlhe22, Dclk1, Draxin, Gli3, Lhx5, Map1b, Ntn1, Prdm8
